# Fanconi anaemia nuclear complex

Organism: Macaca mulatta
Source: Gene Ontology annotations
Aspect: cellular component
Evidence codes: IBA biological aspect of ancestor; IEA electronic annotation

A protein complex composed of the Fanconi anaemia (FA) proteins including A, C, E, G and F (FANCA-F). Functions in the activation of the downstream protein FANCD2 by monoubiquitylation, and is essential for protection against chromosome breakage.

Genes annotated directly (3):
- CENPS (centromere protein S): part of, IBA
- CENPX (centromere protein X): part of, IBA
- FAAP20 (FA core complex associated protein 20): part of, IBA

Genes annotated directly: part of, IEA (5):
- FANCL (FA complementation group L)
- FANCM (FA complementation group M)
- VCP (valosin containing protein)
- FAAP100 (FA core complex associated protein 100)
- FANCG (FA complementation group G)

Genes annotated directly: part of, IBA; IEA (6):
- FAAP24 (FA core complex associated protein 24)
- FANCA (FA complementation group A)
- FANCB (FA complementation group B)
- FANCC (FA complementation group C)
- FANCE (FA complementation group E)
- FANCF (FA complementation group F)

Identifier: GO:0043240
Synonyms: FA complex; FA core complex; FA nuclear complex; Fanconi anaemia complex
Parent terms: is a nuclear protein-containing complex
